microRNA set: mRNA Splicing - Minor Pathway
Species: Homo sapiens
Database: miEAA, miRPathDB Reactome mature

microRNAs (6):
hsa-miR-423-3p, hsa-miR-615-3p, hsa-miR-186-5p, hsa-miR-149-5p, hsa-miR-193b-3p, hsa-miR-376a-2-5p
